# signal recognition particle, endoplasmic reticulum targeting

Organism: Dictyostelium discoideum
Source: Gene Ontology annotations
Aspect: cellular component
Evidence codes: IBA biological aspect of ancestor; IEA electronic annotation; ISS sequence or structural similarity

A ribonucleoprotein particle of 325 kDa composed of a 7S (300 nucleotide) RNA molecule and a complex of six different polypeptides. This binds both to the N-terminal signal peptide for proteins destined for the endoplasmic reticulum as they emerge from the large ribosomal subunit and also to the ribosome. This binding arrests further translation thereby preventing the proteins from being released into the cytosol. The SRP-ribosome complex then diffuses to the endoplasmic reticulum where it is bound to the signal recognition particle receptor, which allows resumption of protein synthesis and facilitates the passage of the growing polypeptide chain through the translocon. Through a process involving GTP hydrolysis, the SRP-SRP receptor complex dissociates and SRP returns to the cytosol. Of the six polypeptides of SRP the 54 kDa subunit (SRP54) is the central player. It contains an N-terminal GTPase domain and a C-terminal domain that binds directly to the signal peptide and the SRP RNA. Examples of this component are found in Mus musculus, Saccharomyces cerevisiae and Arabidopsis thaliana.

Genes annotated directly (7):
- srp68 (signal recognition particle 68 kDa subunit): part of, IEA; ISS; IBA
- srp14-2 (signal recognition particle 14 kDa subunit): part of, IEA; IBA
- srp9 (signal recognition particle 9 kDa subunit): part of, IBA
- srp19 (signal recognition particle 19 kDa subunit): part of, IBA
- srp54 (signal recognition particle 54 kDa subunit): part of, IBA
- srp72 (signal recognition particle 72 kDa subunit): part of, ISS; IBA
- srp14-1 (signal recognition particle 14 kDa subunit): part of, IEA; IBA

Identifier: GO:0005786
Synonyms: signal sequence receptor complex; SRP
Parent terms: is a signal recognition particle
